CEREBRAL LOBE
Homo sapiens, Enrichr library TISSUES Experimental 2025

Set type: genes or proteins expressed in a tissue or cell type
Resource: https://tissues.jensenlab.org/Search

Genes (931):
IKZF5 PRDX1 EFNA4 PITPNB TAS2R14 EXOSC2 HSPA5 LRRC75B PTGIR HDAC11 PGK1 ABHD2 SAP130 TCEAL8 MCMDC2 DNAJB5 FBXO2 PCDH18 ZIC3 PFKP FGG EME1 TMEM229B PLA2G2A SMAGP
OR1K1 DDAH1 FAM186A BRSK2 ASTL ZNF26 ATP1A3 ZNF544 KLF3 CCNK CYTH4 QDPR HIPK2 TRAP1 GJD4 PLEKHA6 SIRT2 SSNA1 GABBR1 ALOX5 KLHL30 FCRL3 TMEM231 STMN2 PCSK4
BIRC7 DNAJC1 NDUFA10 RASL11A GPR75 SWI5 MARCHF6 RAB25 BEX5 ADAMTS20 WNT5B PPP1R13L OXCT2 C4A DRC9 IFNB1 ACTR1B GPS2 GTF2E1 RABGAP1 UQCRC1 SNTB1 KCNS1 PHF12 SLC12A1
CORO1C RAPGEF2 NUP62CL NEURL1B DEPDC7 ZBTB18 NONO ALDH6A1 CIPC CTNNAL1 TMC3 LIMD2 BATF2 PHF2 SPNS2 MDM2 LDHAL6B DNASE1L3 RUVBL2 EDA ATP5PD MDH2 BCL9L CDT1 PPP1R36
SYS1 ANO7 TMEM59 ANGPTL1 WDR74 SH2D7 FBXO46 GARS1 HSP90AA1 SSTR1 CEBPD RHOD SIRPG KDM7A PAQR8 HSPA1B PPT2 BEX4 PYGM ANXA2R MAP7D1 IARS1 NNAT SHC2 MEA1
NME4 NCKAP1 TP53INP2 GRM3 FBXO11 CKMT1B RPS3A SYT6 SLC16A9 TLCD3B VARS1 HPCA DNM3 GPAT3 FYRD1 SLC9A4 AFAP1L1 EIF3CL ZNF81 RAET1E ZDHHC21 PDCD7 CBLL2 CABP5 LZTS2
UTP3 BPIFB6 KRT2 AP2M1 EN1 CKAP5 MLIP ATP6V1B2 EIF4A2 LBX1 CLASP2 IFI35 BCAP29 MEOX1 PCDHB3 PRR13 OAZ2 LCE3D TMEM31 MAP1B MTCL3 P4HB STXBP5L FBXL5 FRS3
EIF2S3B YWHAZ REP15 SESN2 HSPA1A TNRC6C CENPU DNAJC13 ADAP2 HLX LTB4R2 RAD54L2 UQCRFS1 KIAA0232 NAA38 CLIP4 KRT38 WASHC5 SAMD1 GPR137B EPM2AIP1 LDHC YIPF7 ZNF623 BICC1
KCTD12 SPSB1 EPC2 OR2D3 TUBA3D CCDC40 SLC5A9 CHRDL1 SCOC LAMC3 MCCD1 ATP1A4 VSNL1 NUMA1 FLACC1 BMF KRT31 FNDC3B PTPN11 BLM SRGAP1 WNK3 CCDC69 DIP2A RAMAC
NCOA4 B4GALNT3 HRH3 RPL6 APOB LYSMD4 NKX6-1 CNBP MED31 EIF4A1 HSPB1 BDNF PAIP2B SEPTIN2 DNAJC18 ABI2 DYNLT2B SERF1A TEX35 KANK4 HCFC1R1 FBXO41 PSG11 KCNIP2 ADGRG7
AOX1 TNR STXBP2 PI4K2B MSMP ST6GALNAC2 NR1D2 PIP4K2A SOX3 CA2 TNK1 CACNG1 AGMO CAMSAP3 CCKAR EPHB6 UTS2 PURA HSP90B1 GDF6 CAP1 KLHDC8B HBA2 ENDOG MS4A12
CCT3 NME2 P3H2 COL23A1 MRPL46 P2RX1 PNPLA6 SSC5D ASTN1 FANCE ALDOC PSPC1 NAPB EPHX1 PHYHIP FFAR4 BAHCC1 BHLHE41 CAMK2N2 PIDD1 PAFAH1B1 XKR9 MRPL32 ATAD3C XRCC4
PARPBP MORC3 PLPP4 EYA2 ILF2 TMBIM6 CINP SMARCC2 DDX39B PTF1A EPS15L1 AJM1 GAP43 UGP2 CEP76 HELZ PRDM8 SSBP4 MYEOV HECW1 IL13 KLHL24 B4GALT2 LIFR ZNF614
CHST1 KDM4E KLF13 DSCC1 RPS19 HPX B4GALNT1 CPA1 MCTP2 FSD1 MSX1 RPL13A TXNL4A SPECC1L TNFRSF11A NOXO1 KLHL2 FAM220A KCNK12 ZNF358 FOXG1 RPS18 BLCAP ZBTB47 H2AP
KLHL9 KRTCAP2 TMPRSS13 YPEL2 FKBP3 PACSIN1 ADORA2A CIAO1 PRDX2 IL12RB2 AZGP1 GCNT7 TMEM130 ADH6 ZFR ABCA2 DIS3L GFAP RPL5 IGF2BP3 SOD1 RPS2 TCEAL4 LKAAEAR1 CES3
BTBD6 HYLS1 ZNF396 SH2D3A TMEM252 CMKLR1 PPDPF NPTX1 DDI1 FAM9A CES5A DPPA2 LIPN PIF1 EPB41L3 PEBP1 CLDN15 KRT77 NT5DC1 TMEM42 TRIM37 PHLDA2 METTL23 ZBTB49 NR4A1
SRPX SPDYE3 OR2K2 NUCKS1 SLC19A1 HPCAL4 KRTAP2-2 RTL4 CDC25C WNT3A ACTR10 KASH5 CS ZSCAN30 FAM111B ZFP36L2 FGD6 CALHM3 FOXD3 DBH GNPTG CLN5 SLC25A17 CCDC12 LGI1
CREB1 DNASE1L1 MYOG SH2B3 C4B SMURF2 CNTN1 C1S SYNC KRT6B CATSPERG NLRP12 ZNF844 CANX GRIN2A ETV4 HAUS8 MSRB3 ZNF786 BRF2 TPI1 MYF6 NDUFB4 FMNL2 AMOT
SENP1 LONRF1 TBX3 KAT7 SPIN2A RBM44 TFPT PPIB FGB KNL1 CDCA3 ACTL6A DNAJC16 ATP5F1C NCAN S100A5 FGF17 B3GALT6 ZNF800 MAP3K19 ZNF80 HS3ST1 CT83 PDE3B HAPLN4
ING4 CHI3L2 SMN2 KRT25 SEMA6D TAGLN3 RIPPLY3 OTUD1 JPH4 PEX10 PNMA8A HOXB8 LAPTM4B RPSA LMNB1 DMTN LCT ELK4 ACO2 PJVK WDR4 PTPN2 LENG8 PGK2 ATP5F1A
SLC6A20 HNRNPK SNAPC2 NMBR CELF5 FDXR TRMT61B RTN4 LDOC1 MRPL34 VWA2 DUSP11 SOX4 NOP53 LYSET TMEM234 MTRR DYNC1LI2 RFESD AKAP6 ABAT NPSR1 KRT17 RPS3 FOXC2
TCEA3 GARIN6 TMEM169 PKP4 TCF25 SMG7 CARTPT TRPV4 BEX3 EPHA1 ICAM3 NAIP WASF1 KRT33B UCHL1 FAM133A RPRM FRRS1L MED13 DENND2C HCN2 PLCG2 EHD3 ZCRB1 AGBL5
TEF SPARCL1 KRT74 MORF4L2 SSBP3 SETD1A PEAK3 HNRNPA3 SPAG11B CEP250 SHANK1 EVC2 MAP3K8 RAN SPAG5 THRSP NR1H2 MRPL51 AP1M2 MGAT5B SERP1 OR52E2 KLHDC2 OR56B4 WNT7B
RHPN2 FGA RPH3A RASL10B ZBTB14 EGLN3 UNC79 OVOL3 ZNF559 STC2 USF2 KRT1 MLLT1 PTPRS CA13 CNOT11 TMEM54 PPP3CB KMT2E IFI27L2 PI4KA MARCHF10 AP1G1 ANKRD33B EFCAB6
SSMEM1 SCGB2B2 DOCK2 HTR1D ABHD16A CCDC42 ANKRD39 HCN1 IL18R1 ZNF280C MAGEH1 CCDC30 FBXW5 GSTO1 LEKR1 DDIT4L PSME4 RAB3IP FMNL1 FST FUT4 ANKRD12 MEIS3 KIAA0586 ZNF783
STX1B FN3KRP YPEL3 RING1 NMNAT2 AREL1 RSPH10B ZNF106 SLC12A5 SLC29A4 KRT3 PLCB1 RFPL3 ADGRG3 MX2 MYOZ1 FES DYNLL2 TRIML1 GLYATL3 CRADD AHCYL2 PIAS2 COPRS ROCK2
IRS4 TPTE PRDM5 CCDC22 DBNDD2 TRAPPC10 TAF9B JADE3 KIF1A RP9 ANTKMT SF3B2 ACAD9 SKOR1 ATP6V1H ITCH MAP6 DROSHA CXCL1 HOXD1 PIGL TKT FLYWCH2 SORT1 SERF2
CCND3 RAB12 SLC4A9 OTOP1 XRCC6 SETDB2 APMAP AXL NKX6-2 HACD3 ALDH1L2 PCIF1 ZNF146 GJC3 CMTM3 OLA1 CAMK2N1 OR4C3 NHEJ1 PCNX3 MAGEA11 UPF1 GREM1 THUMPD2 OR4K15
KRT18 CATSPERQ PLA2G4D ZNF593 SNAI1 DHRS3 IFT22 KRT27 TUSC1 CALHM6 BASP1 FAM219B AMDHD1 ZBTB38 ARRDC3 RUNX1T1 NLRP1 ZNF683 GOLT1A CFL2 NUPR1 PNRC2 LRRC46 LRPAP1 ATP6V0E2
KLHL36 CDC42BPB CDCA7 SFXN1 GLT6D1 DGAT2 SYT4 PLEKHB2 RSRP1 KRT24 ZDHHC22 KRT71 DLK2 MYPOP AURKA VPS52 RHOBTB2 ATP6V0A4 ATP8B1 SLBP PRG2 MMD KRT26 RRP15 MCEMP1
OBP2A MATCAP2 RPP21 NDUFA12 FKBP14 DNASE1L2 DEFB125 RGMB SSTR4 TNFSF18 LRRC9 TRABD KLHL20 TM6SF1 SPX PLAC9 PAQR6 GBX2 NUDT3 SLC39A14 KIF23 NRM NLGN2 MORN1 KAZALD1
RPL7 PPP3R2 TMEM14A NUDC CEP72 TNS1 APOBEC3A_B EEIG1 AGBL2 ATP2A2 TRIM2 ADGRG5 ZKSCAN8 CERK AADACL2 PCDH9 DUSP10 GIMAP2 MTCH1 UHMK1 DCTN2 GPR137 KLHL25 BDP1 NMNAT1
ANKRD30A GPR150 GAN CMTM2 NSG2 PPP2R1A HOXA7 GCC2 PCDHB7 GATA4 DRC7 PPIAL4A DLX1 CCDC159 SAMD15 BBS2 RNASE11 TPPP HNRNPA1L2 NXPE3 HASPIN ABCG5 DPYSL2 GIMAP1-GIMAP5 ARV1
SEC11A SLC71A1 NBPF3 OAZ1 RTN3 PRKAR2B KDM5C GLI2 PLIN1 TAGLN SUPT4H1 CORO1A DTWD2 LOC100288966 EFCAB10 IDS ESR2 PADI2 NR5A2 AP3D1 USP9X KRT4 MICALL1 SLC35E2B ZSCAN16
RBM45 GJA1 OAZ3 PLPPR5 KRT28 ARX TAS1R1 HOXD11 PECR NRGN IPO9 MYB MSX2 PCDHB13 INO80B IGSF8 DPYS OAT SLC26A4 ACVRL1 CNTNAP5 LIPT2 RBM28 CAPN6 FAM78B
COLEC12 MARCHF2 RPL37 BSX TLE5 TBC1D24 CMTM1 YPEL4 KRT37 SF3B1 PFKM GINS4 EXOC6B RTP5 SLC27A3 C1GALT1C1 RGS4 SNORC CKMT1A UTS2B WDR37 RNF123 PSMD2 TCIRG1 MYO18B
MCU HSPA4L NSG1 UTP11 HNRNPA2B1 SLC3A1 LCE3E DOCK4 GLYCTK CNTNAP1 FAM180A TANC2 SUPT3H MRFAP1L1 PLSCR5 MPEG1 SUGP1 JMJD8 DCLK1 PCNX1 ZRSR2 FAM107B TBL3 HERC1 CARD14
MARCKS VAV1 MB21D2 TXNDC8 KRT36 LRRC43
